# adenine transport

Organism: Xenopus tropicalis
Source: Gene Ontology annotations
Aspect: biological process
Evidence codes: IBA biological aspect of ancestor

The directed movement of adenine, 6-aminopurine, into, out of or within a cell, or between cells, by means of some agent such as a transporter or pore.

Genes annotated directly (1):
- slc29a2 (solute carrier family 29 (equilibrative nucleoside transporter), member 2): involved in, IBA

Identifier: GO:0015853
Synonyms: adenine transmembrane transport
Parent terms: is a purine nucleobase transport
